Organism: Homo sapiens
Source: Enrichr library Rummagene transcription factors
Set type: gene sets mined from supplementary tables of open-access papers
Resource: https://rummagene.com/

Genes (149):
ACVR2A ADCY2 ADGRD1 AKAP1 ALPK2 ANKMY2 ARHGEF37 ARPC5L ASB16 ASB4 ATF3 ATXN1 BAMBI BCL9L BEST3 BEX1 BEX2 CACNA2D3 CACNB1 CAPN3 CASQ1 CFL2 CKB CKMT2 COL13A1
CORO6 CPEB4 CTAGE1 CTAGE15 CTAGE4 CTAGE6 CTAGE8 CTAGE9 CTHRC1 CYP2E1 DCAF17 DGKI DIP2B DNAJA4 DPYSL3 EDEM1 ELAVL4 ELMO2 ENO3 FBXO11 FBXO40 FBXW11 FGB FGF13 FILIP1
FITM1 FXR1 GARRE1 GPBP1L1 GPC4 GRB14 GRIA3 GYG1 HDAC7 HIBADH HOXC4 HRC HRK HSPB3 IGSF21 INPPL1 ITGA7 ITSN1 JUN KCNA7 KCNJ2 KLHDC8B LGALSL LGI1 LOXL4
MACO1 MCU MIA2 MID1IP1 MID2 MYL1 MYL3 MYOG MYOZ1 NDRG2 NEB NFAT5 NME5 NNT NR0B2 NR4A1 NREP OTUD7B PABPC4 PATZ1 PCDH11X PCDH11Y PCDH9 PDE6D PDLIM1
PHKA2 PI15 PLEKHH3 PLPP7 PMEPA1 POU4F1 PPARGC1A PPP2R3A PREP PRKAG1 RAP2C RARA RCOR1 REEP1 RGS9BP RHOBTB1 RNF145 RNF207 RRAD SDHC SLC25A4 SLC26A6 SLC2A4 SLC8A3 SLCO5A1
SMAD3 SMPX SMYD1 SPIB TLK2 TMEM255A TNNI1 TOB2 TPM2 TRDN TRIM8 TSC1 TSPAN13 TTC17 USP13 USP2 USP47 VEZF1 WIPI1 XK YARS1 ZBTB18 ZHX2 ZNF385B

Set: PMC8639975-41598 2021 98792 MOESM3 ESM.xlsx-S5 - MEF2A Core enriched-Unnamed 2 MEF2A
Study: PMC8639975
